Organism: Homo sapiens
Source: Harmonizome dataset Reactome Pathways 2024
Set type: pathway
Association: protein-pathway associations from curated pathways
Measurement: association by literature curation

Genes (764):
AAAS, ABCC1, ABCC3, ABCF2, ABCG2, ACADVL, ACD, ACTR10, ACTR1A, ADD1, ADRM1, AGO1, AGO3, AGO4, AJUBA, AKT1, AKT1S1, AKT2, AKT3, ALB, AMER1, ANAPC1, ANAPC10, ANAPC11, ANAPC15,
ANAPC16, ANAPC2, ANAPC4, ANAPC5, ANAPC7, APOA1, APOB, AQP8, AR, AREG, ARFGAP1, ARNT, ASF1A, ASNS, ATF2, ATF3, ATF4, ATF5, ATF6, ATF6B, ATM, ATOX1, ATP6V0B, ATP6V0C, ATP6V0D2,
ATP6V0E1, ATP6V0E2, ATP6V1A, ATP6V1B1, ATP6V1B2, ATP6V1C1, ATP6V1C2, ATP6V1D, ATP6V1E1, ATP6V1E2, ATP6V1F, ATP6V1G1, ATP6V1G2, ATP6V1G3, ATP6V1H, ATP7A, ATR, BACH1, BAG1, BAG2, BAG3, BAG4, BAG5, BCL2, BCL2L1,
BLVRA, BLVRB, BMAL1, BMI1, BRCA1, BTRC, CA9, CABIN1, CALR, CAMK2A, CAMK2B, CAMK2D, CAMK2G, CAPZA1, CAPZA2, CAPZA3, CAPZB, CARM1, CASTOR1, CASTOR2, CAT, CBX2, CBX4, CBX6, CBX8,
CCAR2, CCL2, CCNA1, CCNA2, CCNE1, CCNE2, CCS, CDC16, CDC23, CDC26, CDC27, CDK2, CDK4, CDK6, CDKN1A, CDKN1B, CDKN2A, CDKN2B, CDKN2C, CDKN2D, CEBPB, CEBPG, CHAC1, CHD9, CITED2,
CLEC1B, CLOCK, COL4A6, COX4I1, COX4I2, COX5A, COX5B, COX6A1, COX6A2, COX6B1, COX6B2, COX6C, COX7A1, COX7A2, COX7A2L, COX7B, COX7C, COX8A, COX8C, COXFA4, CREB1, CREB3, CREB3L1, CREB3L2, CREB3L3,
CREB3L4, CREBBP, CREBRF, CRTC1, CRTC2, CRTC3, CRYAB, CRYBA4, CSNK2A1, CSNK2A2, CSNK2B, CTDSP2, CUL1, CUL2, CUL3, CUL7, CXCL8, CXXC1, CYBA, CYBB, CYCS, DCP2, DCSTAMP, DCTN1, DCTN2,
DCTN3, DCTN4, DCTN5, DCTN6, DDIT3, DDX11, DEDD2, DEFA5, DELE1, DEPDC5, DIS3, DNAJA1, DNAJA2, DNAJA4, DNAJB1, DNAJB11, DNAJB6, DNAJB9, DNAJC2, DNAJC3, DNAJC7, DPP3, DYNC1H1, DYNC1I1, DYNC1I2,
DYNC1LI1, DYNC1LI2, DYNLL1, DYNLL2, E2F1, E2F2, E2F3, EDEM1, EED, EEF1A1, EGF, EGLN1, EGLN2, EGLN3, EHMT1, EHMT2, EIF2AK1, EIF2AK3, EIF2AK4, EIF2S1, EIF2S2, EIF2S3, ELOB, ELOC, EP300,
EP400, EPO, ERF, ERN1, ERO1A, ESR1, ETS1, ETS2, EXOSC1, EXOSC2, EXOSC3, EXOSC4, EXOSC5, EXOSC6, EXOSC7, EXOSC8, EXOSC9, EXTL1, EXTL2, EXTL3, EZH2, FABP1, FAU, FBXL17, FKBP4,
FKBP5, FLCN, FNIP1, FNIP2, FOS, FOXO3, FZR1, G6PD, GCLC, GCLM, GCN1, GFPT1, GML, GOSR2, GPX1, GPX2, GPX3, GPX5, GPX6, GPX7, GPX8, GRB10, GSK3A, GSK3B, GSR,
GSTA1, GSTA3, GSTP1, H1-0, H1-1, H1-2, H1-3, H1-4, H1-5, H2AB1, H2AC14, H2AC18, H2AC20, H2AC4, H2AC6, H2AC7, H2AJ, H2AX, H2AZ2, H2BC1, H2BC11, H2BC12, H2BC12L, H2BC13, H2BC14,
H2BC15, H2BC17, H2BC21, H2BC26, H2BC3, H2BC4, H2BC5, H2BC9, H3-3A, H3-4, H3C15, H3C8, H4C1, HBA1, HBB, HDAC3, HDAC6, HDGF, HELZ2, HERPUD1, HIF1A, HIF1AN, HIF3A, HIGD1A, HIGD1C,
HIKESHI, HIRA, HM13, HMGA1, HMGA2, HMOX1, HMOX2, HSBP1, HSF1, HSP90AA1, HSP90AB1, HSP90B1, HSPA12A, HSPA12B, HSPA13, HSPA14, HSPA1A, HSPA1B, HSPA1L, HSPA2, HSPA4, HSPA4L, HSPA5, HSPA6, HSPA8,
HSPA9, HSPB8, HSPD1, HSPE1, HSPH1, HTRA2, HYOU1, ID1, IDH1, IFNB1, IGFBP1, IGFBP7, IL1A, IL6, IMPACT, ITFG2, JUN, KAT5, KDELR3, KDM6B, KEAP1, KHSRP, KICS2, KLHDC3, KPTN,
LAMTOR1, LAMTOR2, LAMTOR3, LAMTOR4, LAMTOR5, LIMD1, LMNA, LMNB1, LONP1, LY96, MAFG, MAFK, MAP1LC3B, MAP2K3, MAP2K4, MAP2K6, MAP2K7, MAP3K5, MAP4K4, MAPK1, MAPK10, MAPK11, MAPK14, MAPK3, MAPK7,
MAPK8, MAPK9, MAPKAPK2, MAPKAPK3, MAPKAPK5, MBTPS1, MBTPS2, MDM2, MDM4, ME1, MED1, MEF2C, MEF2D, MINK1, MIOS, MLST8, MOV10, MRE11, MRPL18, MTOR, MUL1, MYC, MYDGF, NBN, NCF1,
NCF2, NCF4, NCOA1, NCOA2, NCOA6, NCOR1, NCOR2, NDC1, NFE2L2, NFKB1, NFYA, NFYB, NFYC, NLRP3, NOTCH1, NOX4, NOX5, NPAS2, NPLOC4, NPRL2, NPRL3, NQO1, NR1D1, NR3C1, NR3C2,
NRF1, NRIP1, NUDT2, NUP107, NUP133, NUP153, NUP155, NUP160, NUP188, NUP205, NUP210, NUP214, NUP35, NUP37, NUP42, NUP43, NUP50, NUP54, NUP58, NUP62, NUP85, NUP88, NUP93, NUP98, OMA1,
P4HB, PALB2, PARN, PDGFA, PDIA5, PDIA6, PGD, PGR, PGRMC2, PHB2, PHC1, PHC2, PHC3, PLA2G4B, POM121, POM121C, POT1, PPARA, PPARGC1A, PPP1R15A, PPP2R5B, PRDX1, PRDX2, PRDX3, PRDX6,
PREB, PRKAA2, PRKCD, PRKCI, PSMA1, PSMA2, PSMA3, PSMA4, PSMA5, PSMA6, PSMA7, PSMB1, PSMB2, PSMB3, PSMB4, PSMB5, PSMB6, PSMB7, PSMC1, PSMC2, PSMC3, PSMC4, PSMC5, PSMC6, PSMD1,
PSMD11, PSMD12, PSMD13, PSMD14, PSMD2, PSMD3, PSMD6, PSMD7, PSMD8, PTGES3, PTK6, RAD50, RAE1, RAI1, RANBP2, RB1, RBBP4, RBBP7, RBX1, RELA, RHEB, RING1, RLN1, RNF2, RORA,
RPA1, RPA2, RPA3, RPL10, RPL10A, RPL10L, RPL11, RPL12, RPL13, RPL13A, RPL14, RPL15, RPL17, RPL18, RPL18A, RPL19, RPL21, RPL22, RPL22L1, RPL23, RPL23A, RPL24, RPL26, RPL26L1, RPL27,
RPL27A, RPL28, RPL29, RPL3, RPL30, RPL31, RPL32, RPL34, RPL35, RPL35A, RPL36, RPL36A, RPL36AL, RPL37, RPL37A, RPL38, RPL39, RPL39L, RPL3L, RPL4, RPL41, RPL5, RPL6, RPL7, RPL7A,
RPL8, RPL9, RPLP0, RPLP1, RPLP2, RPS10, RPS11, RPS12, RPS13, RPS14, RPS15, RPS15A, RPS16, RPS17, RPS18, RPS19, RPS19BP1, RPS2, RPS20, RPS21, RPS23, RPS24, RPS25, RPS26, RPS27,
RPS27A, RPS27L, RPS28, RPS29, RPS3, RPS3A, RPS4X, RPS4Y1, RPS4Y2, RPS5, RPS6, RPS6KA1, RPS6KA2, RPS6KA3, RPS7, RPS8, RPS9, RPSA, RPTOR, RRAGA, RRAGB, RRAGC, RRAGD, RXRA, SCMH1,
SEC13, SEC31A, SEH1L, SEM1, SERP1, SERPINH1, SESN1, SESN2, SH3BP4, SHC1, SIN3A, SIN3B, SIRT1, SIRT3, SKP1, SKP2, SLC38A9, SLC46A1, SLC7A11, SMARCD3, SOD1, SOD2, SOD3, SP1, SQSTM1,
SRPRA, SRPRB, SRXN1, SSR1, ST13, STAP2, STAT3, STIP1, STOML2, SULT1A3, SUZ12, SYVN1, SZT2, TALDO1, TATDN2, TBL1X, TBL1XR1, TCIRG1, TERF1, TERF2, TERF2IP, TFDP1, TFDP2, TGS1, TINF2,
TKT, TLN1, TLR4, TNFRSF21, TNIK, TNRC6A, TNRC6B, TNRC6C, TP53, TPP1, TPR, TRIB3, TRIM21, TSPYL2, TUBA1A, TUBA1B, TUBA1C, TUBA3C, TUBA3E, TUBA4A, TUBA4B, TUBA8, TUBAL3, TUBB1, TUBB2A,
TUBB2B, TUBB3, TUBB4A, TUBB4B, TUBB6, TUBB8, TUBB8B, TXN, TXN2, TXNIP, TXNRD1, TXNRD2, UBA52, UBB, UBC, UBE2C, UBE2D1, UBE2D2, UBE2D3, UBE2E1, UBE2S, UBN1, UFD1, VCP, VEGFA,
VENTX, VHL, WDR24, WDR59, WFS1, WIPF1, WIPI1, WTIP, XBP1, XPO1, YIF1A, YME1L1, YWHAE, ZBTB17

Set: Cellular responses to stress
Link: https://reactome.org/PathwayBrowser/#/R-HSA-2262752
